Organism: Homo sapiens
Source: DISEASES (Jensen lab), knowledge channel; confidence from 1 to 5

Genes annotated directly: confidence 5, MedlinePlus (34):
ARAF ARID1A BAP1 BRAF BRCA1 BRCA2 CDK6 EGFR ERBB3 FGFR2 GNAS IDH1 IDH2 KMT2C KRAS LAMA2 MET NDC80 NF1 NRAS PBRM1 PCDHA13 PEG3 PIK3CA PTEN
PTPN3 RADIL RB1 RNF43 ROBO2 SMAD4 TERT TP53 TSC1

Term: ICD10:C2
